RP11-680L20.1
Homo sapiens, miEAA, NPInter mature

microRNAs (2):
hsa-miR-371a-3p hsa-miR-423-5p
